# PHKG2 (phosphorylase kinase catalytic subunit gamma 2)

Organism: Homo sapiens
Source: KEA3, GTEx.coexp library
Content: genes co-expressed with the kinase across GTEx samples

Co-expressed genes (300):
ABHD1, ACR, ACRBP, ACRV1, ACTL10, ACTL7A, ACTL7B, ACTL9, ACTRT2, ACTRT3, ADAD1, ADAD2, ADAM18, ADAM29, ADAM30, ADAM32, AGBL5, ALKBH7, ANKMY1, AURKC, AXDND1, BOD1L2, BPIFA3, BTG4, C10orf62,
C11orf65, C12orf42, C16orf82, C16orf90, C16orf95, C16orf96, C1orf167, C1orf56, C1orf94, C20orf141, C9orf43, CABYR, CALR3, CASC16, CATSPER4, CATSPERD, CATSPERG, CATSPERT, CATSPERZ, CCDC116, CCDC136, CCDC157, CCDC158, CCDC182, CCDC185,
CCDC196, CCDC27, CCDC42, CCDC83, CCDC87, CCER1, CCIN, CDIPTOSP, CETN1, CFAP184, CFAP206, CFAP53, CFAP97D1, CHCT1, CIMIP2A, CIMIP4, CLPB, CMTM2, COX8C, CPA5, CRISP2, CSMD2-AS1, CT62, CT75, DAB1-AS1,
DDI1, DEUP1, DNAAF8, DNAJB3P, DNAJB8, DNAJC5B, DRC10, DRC5, DRC7, DRICH1, DSCR8, DUSP15, DYDC1, DYNLRB2, EFCAB6, EQTN, ERICH2, ERICH6, EXD1, FAM170A, FAM186B, FAM209A, FAM209B, FAM217A, FAM221B,
FAM229A, FANCD2OS, FBXO24, FBXW5, FNDC11, FSCN3, FTMT, GAPDHS, GARIN1B, GARIN5A, GARIN5B, GGA1, GGN, GK2, GOLGA2P9, GPR137, GSG1, GTSF1, GTSF1L, H1-7, HDGFL1, HMGB4, HSF2BP, HSF5, IGSF11-AS1,
IL13, IQCF1, IQCF3, IRAG1-AS1, IRGC, ISG20L2, IZUMO2, IZUMO4, KDM4D, KIF2B, KLHL10, KRT18P55, LDHC, LEF1-AS1, LEMD1, LIAT1, LINC00301, LINC00347, LINC00567, LINC00658, LINC00927, LINC01095, LINC01191, LINC01304, LINC01471,
LINC01815, LINC02583, LINC02901, LRRC18, LRRC27, LRRC36, LRRC74A, LRWD1, LYZL1, LYZL2, LYZL4, MAEL, MARCHF10, MARCHF11, MCHR2-AS1, MIR663AHG, MISFA, MRGBP, MROH2B, NT5C1B, NUP210L, NUTM1, OAZ3, ODAD4, ODF1,
ODF2, OR2H1, PABPC3, PAOX, PAPOLB, PCSK4, PCYT2, PDCL2, PDHA2, PFN4, PGK2, PHACTR2-AS1, PHF7, PIH1D2, PPM1G, PPP1R2B, PPP3R2, PRKACG, PRM1, PROCA1, PRPS1L1, PRR22, PRR30, PRSS54, RBAKDN,
RBMXL2, REC114, RFPL3S, RGSL1, RIBC2, RNF113B, RNF148, RNF151, RNF32, ROPN1, ROPN1B, ROPN1L, RPGRIP1, RPL10L, RSPH6A, RUVBL2, SAXO1, SAXO5, SAYSD1, SEPTIN12, SHCBP1L, SLC6A16, SLC9B1, SLCO6A1, SMCP,
SMG7-AS1, SMKR1, SOX30, SPA17, SPACA1, SPACA3, SPACA4, SPACA7, SPATA16, SPATA17, SPATA19, SPATA31C1, SPATA31C2, SPATA31F1, SPATA31G1, SPATA32, SPATA33, SPATA4, SPATA42, SPATA46, SPATS1, SPEM1, SPINK2, SPMAP2, SRRM2-AS1,
SSMEM1, STKLD1, STPG3, SUN3, SUN5, SYCE3, TBATA, TBC1D21, TBL2, TCAM1P, TCP10L, TCP11, TEKT3, TESMIN, TEX35, TEX38, TEX51, TMCO2, TMEM191C, TMEM210, TMEM225B, TMEM239, TMEM270, TMPRSS12, TNP1,
TPD52L3, TSACC, TSGA10, TSGA13, TSKS, TSPAN16, TTC21A, TTC29, TTLL10, TTLL13, TULP2, UBL4B, UBQLN3, VRK3, WBP2NL, WDR87, YBX2, ZBTB20-AS1, ZC2HC1C, ZC3H11D, ZFAND4, ZMYND10, ZNRF4, ZPBP, ZPBP2
